Gene set: PMC4653014-oncotarget-06-20404-s004.xls-Down-regulated In AFAP1-AS1 KD-Unnamed 1
Species: Homo sapiens
Database: Enrichr library Rummagene signatures
Study: PMC4653014
Set type: gene sets mined from supplementary tables of open-access papers
Resource: https://rummagene.com/

Labelled down (43):
- ETF1 (eukaryotic translation termination factor 1)
- CTTN (cortactin)
- LASP1 (LIM and SH3 protein 1)
- NHERF1 (NHERF family PDZ scaffold protein 1)
- EIF4B (eukaryotic translation initiation factor 4B)
- HMGA1 (high mobility group AT-hook 1)
- SRRM2 (serine/arginine repetitive matrix 2)
- SARNP (SAP domain containing ribonucleoprotein)
- HDGF (heparin binding growth factor)
- RPL5 (ribosomal protein L5)
- EIF1B (eukaryotic translation initiation factor 1B)
- HMGB1 (high mobility group box 1)
- ATAD3B (ATPase family AAA domain containing 3B)
- CALM1 (calmodulin 1)
- ST13 (ST13 Hsp70 interacting protein)
- CNBP (CCHC-type zinc finger nucleic acid binding protein)
- TPI1 (triosephosphate isomerase 1)
- RANBP1 (RAN binding protein 1)
- ACADVL (acyl-CoA dehydrogenase very long chain)
- BASP1 (brain abundant membrane attached signal protein 1)
- TPM4 (tropomyosin 4)
- ATAD3C (ATPase family AAA domain containing 3C)
- ATAD3A (ATPase family AAA domain containing 3A)
- S100A6 (S100 calcium binding protein A6)
- SF1 (splicing factor 1)
- ST13P4 (ST13, Hsp70 interacting protein pseudogene 4)
- YBX1 (Y-box binding protein 1)
- YBX3 (Y-box binding protein 3)
- PSMB3 (proteasome 20S subunit beta 3)
- ACTR2 (actin related protein 2)
- PSIP1 (PC4 and SRSF1 interacting protein 1)
- SRSF2 (serine and arginine rich splicing factor 2)
- PSMD13 (proteasome 26S subunit, non-ATPase 13)
- ATP1B3 (ATPase Na+/K+ transporting subunit beta 3)
- CYB5R3 (cytochrome b5 reductase 3)
- AIFM1 (apoptosis inducing factor mitochondria associated 1)
- ZYX (zyxin)
- EWSR1 (EWS RNA binding protein 1)
- ST13P5 (ST13, Hsp70 interacting protein pseudogene 5)
- HNRNPDL (heterogeneous nuclear ribonucleoprotein D like)
- RPS11 (ribosomal protein S11)
- PSAT1 (phosphoserine aminotransferase 1)
- TPM3 (tropomyosin 3)
